positive regulation of nucleocytoplasmic transport
Homo sapiens, Gene Ontology annotations

Any process that activates or increases the frequency, rate or extent of the directed movement of substances between the nucleus and the cytoplasm.

Identifier: GO:0046824
Synonyms: up regulation of nucleocytoplasmic transport; up-regulation of nucleocytoplasmic transport; upregulation of nucleocytoplasmic transport
Parent terms: is a positive regulation of intracellular transport; is a regulation of nucleocytoplasmic transport
Regulates: positively regulates nucleocytoplasmic transport
Child terms with annotated genes: positive regulation of protein import into nucleus (36); positive regulation of protein export from nucleus (19); positive regulation of RNA export from nucleus (5); positive regulation of ribosomal subunit export from nucleus (1)
Aspect: biological process
Evidence codes: IDA direct assay; IEA electronic annotation

Genes annotated directly (2):
- TPR (translocated promoter region, nuclear basket protein): involved in, IEA
- NEDD4 (NEDD4 E3 ubiquitin protein ligase): involved in, IDA PMID:17218261

Further genes annotated to more specific terms (56):
- IL1B (interleukin 1 beta)
- CPSF6 (cleavage and polyadenylation specific factor 6)
- CDK1 (cyclin dependent kinase 1)
- MDM2 (MDM2 proto-oncogene)
- TRIM28 (tripartite motif containing 28)
- SIRT6 (sirtuin 6)
- GSK3B (glycogen synthase kinase 3 beta)
- HCLS1 (hematopoietic cell-specific Lyn substrate 1)
- SFN (stratifin)
- DHX9 (DExH-box helicase 9)
- PRKD1 (protein kinase D1)
- RIOK2 (RIO kinase 2)
- TARDBP (TAR DNA binding protein)
- JAK2 (Janus kinase 2)
- ZIC1 (Zic family zinc finger 1)
- CHP2 (calcineurin like EF-hand protein 2)
- ANP32B (acidic nuclear phosphoprotein 32 family member B)
- PIK3R1 (phosphoinositide-3-kinase regulatory subunit 1)
- YWHAE (tyrosine 3-monooxygenase/tryptophan 5-monooxygenase activation protein epsilon)
- AKT1 (AKT serine/threonine kinase 1)
- PRKCD (protein kinase C delta)
- HDAC3 (histone deacetylase 3)
- PRP4K (pre-mRNA processing factor kinase PRP4K)
- XPO4 (exportin 4)
- EFCAB7 (EF-hand calcium binding domain 7)
- ZC3H12A (zinc finger CCCH-type containing 12A)
- HYAL2 (hyaluronidase 2)
- BAG3 (BAG cochaperone 3)
- PIK3R2 (phosphoinositide-3-kinase regulatory subunit 2)
- MLLT6 (MLLT6, PHD finger containing)
- CDH1 (cadherin 1)
- NCBP2 (nuclear cap binding protein subunit 2)
- RBM22 (RNA binding motif protein 22)
- LEP (leptin)
- JUP (junction plakoglobin)
- LINC01134 (long independently transcribed non-coding RNA 1134)
- GAS6 (growth arrest specific 6)
- EMD (emerin)
- HSP90AA1 (heat shock protein 90 alpha family class A member 1)
- RAPGEF3 (Rap guanine nucleotide exchange factor 3)
- DMAP1 (DNA methyltransferase 1 associated protein 1)
- TGFB1 (transforming growth factor beta 1)
- NRDE2 (NRDE-2, necessary for RNA interference, domain containing)
- IPO5 (importin 5)
- FLNA (filamin A)
- KHDRBS1 (KH RNA binding domain containing, signal transduction associated 1)
- SMAD3 (SMAD family member 3)
- ECT2 (epithelial cell transforming 2)
- XBP1 (X-box binding protein 1)
- MAVS (mitochondrial antiviral signaling protein)
- CAMK1 (calcium/calmodulin dependent protein kinase I)
- ZPR1 (ZPR1 zinc finger)
- FAM170A (family with sequence similarity 170 member A)
- RAN (RAN, member RAS oncogene family)
- UBR5 (ubiquitin protein ligase E3 component n-recognin 5)
- EP300 (EP300 lysine acetyltransferase)
